GO0046839 phospholipid dephosphorylation
Mus musculus, miEAA, miRWalk GO mature

microRNAs (6):
mmu-miR-324-3p mmu-miR-340-5p mmu-miR-758-3p mmu-miR-124-3p mmu-miR-30e-5p mmu-miR-9-5p
